Organism: Canis lupus familiaris
Source: Gene Ontology annotations
Aspect: biological process
Evidence codes: IBA biological aspect of ancestor; IEA electronic annotation

Genes annotated directly (1):
- CHD7 (chromodomain helicase DNA binding protein 7): involved in, IBA

Genes annotated directly: involved in, IEA (6):
- TRIP6 (thyroid hormone receptor interactor 6)
- BRCA1 (BRCA1 DNA repair associated)
- LRP6 (LDL receptor related protein 6)
- FGFR2 (fibroblast growth factor receptor 2)
- PKD2 (polycystin 2, transient receptor potential cation channel)
- CASP8 (caspase 8)

Further genes annotated to more specific terms (124):
ATF2, FURIN, A0A8I3RV69, EIF4A3, CRB2, CUL4A, SRF, DLX1, TFEB, PLK4, SEMA3C, E2F7, WNT5A, XYLT1, CELSR1, HOXC5, MTHFD1L, WNT11, ISL1, GCM1, SOX15, EDN1, HOXD3, HOXD4, HOXA4,
ALX1, HAND2, PRICKLE1, BMPR1A, TGFBR2, GSC, TMEM107, HOPX, GRHL3, ZP3, UCMA, E2F8, LOC609612, HOXB3, HOXA3, HDAC3, IFITM5, RALA, GRHL2, HOXA2, ZNF404, HOXA9, ADAM10, HOXC11, HINFP,
ATP6AP2, CNOT3, GATA3, TBX18, MARCKS, SEMA4C, HORMAD1, SOX9, BMPR2, COL1A1, TBX2, BMP7, TAF10, TCOF1, DLX6, TGFB1, DLX3, HOXD9, PDGFRA, EDNRA, MESP1, PEF1, TGFB2, A0A8I3NZU7, OSR1,
TRIM71, PCSK5, DLX5, PHACTR4, LHX1, DYNC2I1, NIPBL, LUZP1, FOXF1, NOG, CTNNB1, DVL1, ARL13B, HOXA1, DSP, RIPPLY3, SULF1, TFAP2C, NKX3-1, HEY2, FOXI3, DLX2, VASP, COBL, TBXT,
HAND1, DSCAML1, SULF2, FOXB1, HOXB9, MESP2, DLX4, HOXB4, ZPR1, BCL10, FOXC2, KBTBD8, CNOT1, DACT1, HOXC4, CHRD, ZFP3, SOX11, TWIST1, NOLC1, VPS54, PDGFB, SIX4, BMP4

GO term: chordate embryonic development
The process whose specific outcome is the progression of the embryo over time, from zygote formation through a stage including a notochord and neural tube until birth or egg hatching.
Identifier: GO:0043009
Parent terms: is a embryo development ending in birth or egg hatching
Child terms with annotated genes: in utero embryonic development (32); somitogenesis (11); neural crest formation (10); neural tube development (28); embryonic skeletal system development (45); pharyngeal system development (17)
